Organism: Arabidopsis thaliana
Source: Gene Ontology annotations
Aspect: biological process
Evidence codes: IEA electronic annotation; IMP mutant phenotype

Genes annotated directly (4):
- AT3G04970 (DHHC-type zinc finger family protein): involved in, IEA
- AT4G17410 (DWNN domain, a CCHC-type zinc finger): acts upstream of or within, IMP PMID:27676073
- PRMT4B (protein arginine methyltransferase 4B): acts upstream of or within, IMP PMID:27676073 | involved in, IMP PMID:27676073
- TIL (temperature-induced lipocalin): involved in, IMP PMID:18671872

Further genes annotated to more specific terms (2):
- NAC13 (NAC domain protein 13)
- DJ1A (Class I glutamine amidotransferase-like superfamily protein)

GO term: positive regulation of response to oxidative stress
Any process that activates or increases the frequency, rate or extent of response to oxidative stress.
Identifier: GO:1902884
Synonyms: up regulation of response to oxidative stress; up-regulation of response to oxidative stress; upregulation of response to oxidative stress
Parent terms: is a positive regulation of response to stimulus; is a regulation of response to oxidative stress
Regulates: positively regulates response to oxidative stress
Child terms with annotated genes: positive regulation of cellular response to oxidative stress (2)
